Organism: Homo sapiens
Source: ChEA3, GTEx co-expression library
Content: the 300 genes whose expression follows the factor's most closely across GTEx samples

Co-expressed genes (300):
CROCCP3, RGS11, TNFRSF25, XKR7, MCF2L, ZBTB46, TMC2, TLE2, FGF17, NPDC1, CELSR3, LRRC74BNL, TMEM145, NISCH, MAPK8IP3, MYT1, MAP3K12, ZFYVE28, PRR35, CCNP, UNCX, ARVCF, AP2A2, CNPY1, KCNK9,
PKD1, BARHL2, CACNA1A, SYNE1, MATCAP1, MTCL2, ZIC5, TMEM178A, SRRM3, ACAP3, EN2, LINC02054, DAB2IP, BRICD5, CARMIL3, PRRT2, RTL5, CERS5, LINC01772, ZIC3, TRIM67, MDGA1, BARHL1, GRM4, ABCC8,
MADD, ZIC2, VSX1, ZIC4, MTCL1, CCDC175, STRC, MMP24, TMEM266, TLX3, LUC7L3, PPFIA4, GRIN2C, ZNF781, LINC00304, MIR124-1HG, PCDHA2, EME2, CRTAM, GPR148, SHF, NEUROD1, ALS2, MAST1, SNRNP70,
SRRM4, PRKCZ-AS1, NPIPA1, KLHL3, TRIM3, CBLN1, GNB3, TFAP2E, TUBGCP6, PAX6, KCNC1, ZNF521, HECTD4, CAMKK2, PLK5, RAB26, AKAIN1, LDLRAP1, PPIP5K1, SKI, SFI1, RBFOX3, TMEM120B, SLC35F4, C20orf204,
SHISA8, GABRD, SPTBN4, COL13A1, KCNAB3, WSCD2, NRXN2, CBLN3, GALNT9, TSC2, UNC80, SLC8A2, FAM131C, LINC01567, SKOR1, MAMDC4, ANKS6, CRTC1, C2CD5, PISD, GABRA6, PRANCR, UBAP1L, NEUROD2, OTX2,
PCDHA8, ZNF157, DTX3, MAB21L1, AMER3, HPCAL1, RUSC1, MICAL3, LCN8, ZNF248, DISP2, ETV1, PCBP3, ZNF30, CKMT1B, SSPOP, MICAL2, L1CAM, TMEM63C, SHANK3, SLC6A7, KCTD2, PLXNA3, ZIC1, RTEL1,
GRIK2, ADAM11, VAX2, RNF112, TMEM132E, MEGF11, RBM4B, TIAM1, SLC22A31, GRIPAP1, AJM1, CHN2, PCLO, UNC79, NPTX1, RUNX1T1, GRM6, ADAM20P1, RHBDL1, CTBP1, ZNF37BP, PRR36, GACAT2, SEC31B, LINC01089,
MORN1, ZNF493, DFFB, FGF3, ZNF528, GRM1, CLVS2, NPFFR1, ZNF549, NRXN3, RASGEF1C, FAM153CP, ZNF382, IGDCC3, OSGEP, INSM1, ATN1, KCTD6, PCBP4, CROCC, ADAM22, AP3B2, EZH1, POGZ, L3MBTL1,
NDUFA6-DT, KIAA0513, C19orf81, TRIM9, ASIC3, FAT2, CAPRIN2, ZNF540, FBXO44, ZNF702P, ENO2, IGSF21, NREP, WFIKKN1, ZNF767P, ZBTB18, HID1, CDH22, MUTYH, CABIN1, TMEM175, STXBP1, TRIM46, PLCG1, FSTL5,
TSC1, STXBP5L, TPCN1, NEIL1, CLK4, CA10, KIAA0087, YPEL4, SRGAP3, ELAVL3, ZP2, PRCD, RAB37, MELTF-AS1, TRANK1, DENND6B, CRYGS, CAMK4, GRAMD1B, GPR162, SFXN3, SYT4, KCNT1, ATP8A2, PVALEF,
PHEX-AS1, TNRC6A, ACD, ARHGEF33, TMEM151B, PLEKHG5, IGLON5, TRPM3, ADGRL1, STARD4-AS1, KLC2, BEGAIN, CACNG2, NME3, PURG, TMEM229B, PKIB, GLCE, ZNF133, SYT2, CNTN6, NPIPA2, AFF2, TRMT9B, GPR137C,
IQSEC3, RELN, PCNX2, ANKS3, SCN2A, SYNGR1, NRIP2, SALL2, CROCCP2, PPP2R5B, CDR2L, PAK5, GPR173, TARBP2, RNF144A, TSPAN9, CDH18, QSOX2, VPS53, KNDC1, LZTS3, KCND2, RAC3, SCRT2, LINC02010

Transcription factor: MXD4 (MAX dimerization protein 4)
